FANCB (Homo sapiens): relations recorded in MSigDB transcription factor motif sets

FANCB has its expression controlled by AHR; FOXO4; NR2F2; NR3C1; PBX1; SOX5; SOX9.